Phosphatase Activator Activity (GO:0019211)
Homo sapiens, Enrichr library GO Molecular Function 2026

Set type: genes annotated to a Gene Ontology molecular function
Resource: http://www.geneontology.org/

Genes (25):
- AMBRA1 (autophagy and beclin 1 regulator 1)
- B3GAT3 (beta-1,3-glucuronyltransferase 3)
- BMP2 (bone morphogenetic protein 2)
- CALM1 (calmodulin 1)
- CALM2 (calmodulin 2)
- CALM3 (calmodulin 3)
- FRS2 (fibroblast growth factor receptor substrate 2)
- GNA12 (G protein subunit alpha 12)
- GTF2F1 (general transcription factor IIF subunit 1)
- HSP90AB1 (heat shock protein 90 alpha family class B member 1)
- ITGA1 (integrin subunit alpha 1)
- MTMR12 (myotubularin related protein 12)
- MTMR9 (myotubularin related protein 9)
- PHACTR4 (phosphatase and actin regulator 4)
- PLEK (pleckstrin)
- PPP1R15A (protein phosphatase 1 regulatory subunit 15A)
- PPP2R5A (protein phosphatase 2 regulatory subunit B'alpha)
- PPP2R5B (protein phosphatase 2 regulatory subunit B'beta)
- PPP2R5C (protein phosphatase 2 regulatory subunit B'gamma)
- PPP2R5D (protein phosphatase 2 regulatory subunit B'delta)
- PPP2R5E (protein phosphatase 2 regulatory subunit B'epsilon)
- PPP4R3A (protein phosphatase 4 regulatory subunit 3A)
- PPP4R3B (protein phosphatase 4 regulatory subunit 3B)
- PPP4R3C (protein phosphatase 4 regulatory subunit 3C)
- TIPRL (TOR signaling pathway regulator)
